Organism: Homo sapiens
Source: Harmonizome dataset CCLE Cell Line Gene CNV Profiles
Set type: cell line
Association: gene-cell line associations by copy number variation of gene across cell lines
Measurement: copy number variation by microarray

High copy number (772):
ITPR1, PLA2G4D, PLA2G4E, MIR4310, EHD4, ZNF710, CHRM5, AVEN, PHKA1, VPS39, PLA2G4F, STARD9, SPTBN5, TLN2, SHF, SLC28A2, AFG2B, GATM, PATL2, B2M, SPG11, HDAC8, ACTC1, TRIM69, TSPAN3,
ADPGK, BBS4, TCIM, MAP1A, APIP, MIR1343, LINC00597, PSTPIP1, PPCDC, SCAMP5, PPIB, SNX22, SNX1, KNL1, SLC1A2, CD44, PDHX, MYO5A, RAD51-AS1, MORC4, CATSPER2P1, EDC3, CLK3, ARID3B, RCN2,
CIAO2A, SCAMP2, FAM219B, MPI, COX5A, RPP25, CSNK1G1, NUDT15, SUCLA2, ITM2B, RB1-DT, RAD51, TPTE2P1, CYP1A1, MIR4513, LMAN1L, CPLX3, CSK, CYP1A2, ULK3, SIAH3, ERICH6B, CBY2, LINC00563, LCP1,
KCTD4, SNORA31, TPT1, RUBCNL, RNU6-66P, CPB2, CPB2-AS1, SLC25A30, LINC00330, COG3, TPT1-AS1, ZC3H13, GTF2F2, HTR2A, AMER2, THAP1, ESD, MIR4469, RNF170, PABPC3, EBPL, KPNA3, SUGT1P3, WBP4, ARL11,
RCBTB1, CHRNA6, LINC00366, MED4-AS1, MED4, TRPC4, POSTN, CPAP, LINC00547, LINC00571, UFM1, PEAK1, LINC00462, RCBTB2, NHLRC3, MTRF1, MIR5006, OR7E37P, NAA16, RGCC, VWA8-AS1, KBTBD7, VWA8, KBTBD6, AKAP11,
TNFSF11, LHFPL6, MIR4305, COG6, CYSLTR2, SLCO3A1, MICU2, ZDHHC20, MRPL57, SAP18, SKA3, SETDB2, MIPEPP3, RNU6-67P, CAB39L, LINC00424, MLNR, FGF9, FAM216B, CDADC1, LACC1, CCDC122, PHF11, TSC22D1-AS1, NRAD1,
GPALPP1, NUFIP1, SMIM2-IT1, SHISA2, RNF6, CDK8, SMIM19, BASP1P1, ATP12A, HOOK3, SGCG, SACS, FREM2, CTAGE10P, SERP2, TSC22D1, PROSER1, FNDC3A, STOML3, ELF1, MIR320D1, MIR621, SLC25A15, MRPS31, GPR12,
WASF3, LINC00332, LINC00548, C1QTNF9, LINC00327, RNF17, EXOSC8, ALG5, CSNK1A1L, SUPT20H, SLC46A3, TLDC2, SAMHD1, ENOX1, LPAR6, DGKH, ST13P4, CCDC70, TMEM272, LATS2, DHRS12, WDFY2, MIR4703, XPO4, RNU6-64P,
TPTE2P6, CHRNB3, TPTE2P3, PPIP5K1, MIR5007, MIR4499, VDAC3, MTMR6, SPRYD7, RFXAP, TPTE2P5, DKK4, MTUS2-AS1, SLC7A1, POLB, MIR3613, KCNRG, NUP58, TRIM13, EEF1AKMT1, MTIF3, GTF3A, SPATA13-AS1, MIR2276, SPATA13,
ARPP19, POTEA, ATOSA, RASL11A, SNORA27, SNORD102, RPL21, CCNA1, SERTM1, DLEU1, MIR16-1, MIR15A, MIR1297, SLC20A2, GJB6, SMAD9, POMP, MIR548M, TAF9B, TENT5D, LINC00558, GSX1, POLR1D, VPS36, SUGT1,
CNMD, LNX2, OLFM4, CKAP2, THSD1, NELL1, PLAT, MEDAG, TEX26-AS1, LINC00398, DLEU7, DLEU7-AS1, RNASEH2B-AS1, MAB21L1, CADPS, ZAR1L, N4BP2L1, LINC00457, N4BP2L2-IT2, MICOS10P1, N4BP2L2, MROH8, C1QTNF9B, PCOTH, MIPEP,
POMK, HGSNAT, FNTA, MIR759, PCDH8, SOHLH2, SPART-AS1, SPART, DCLK1, UBL3, FAM124A, IL17D, IFT88, USP12, FOXO1, ALG11, UTP14C, LINC00598, LINC00426, CRYL1, GJA3, GJB2, PCDH17, CYSLTR1, GPR174,
P2RY10, RTL3, MIR4328, ITM2A, LPAR4, TBX22, PAN3-AS1, HSPH1, PAN3, URAD, FLT1, BRCA2, RFC3, HNRNPA1L2, NBEA, AP3M2, PARP4, MAFB, SERPINE3, MIR5693, PDS5B, EPSTI1, LOC339568, SRC, LINC00544,
LINC00297, KATNAL1, LINC00421, ANKRD26P3, MTUS2, SACK1D, RBL1, PPP1R16B, HMGB1, USPL1, MRPS31P5, ATP7B, CDX2, PSPC1, PDX1, DLEU2, RNASEH2B, IKBKB, RNU6-78P, RXFP2, PGK1, ACTR5, SLC32A1, INTS6, RNU6-71P,
RB1, MPHOSPH8, LINC00423, KL, GUCY1B2, STARD13-AS, RNU6-76P, MTCL2, LOC100287792, DHX35, RPN2, GHRH, MANBAL, LINC00489, ATP5F1EP2, IDO1, BLCAP, NNAT, ALOX5AP, NEK3, NEK5, ATP8A2, HTRA4, TM2D2, FLT3,
ZMYM2, ARHGAP40, VSTM2L, TGIF2LX, ADIG, SNTG2, KCNU1, IDO2, CCDC169-SOHLH2, CCDC169, TTI1, CPXCR1, WFDC8, KIAA1755, TUBA3C, RNU6-52P, CTNNBL1, PRR20E, PRR20B, PRR20D, PRR20C, PRR20A, WFDC6, EPPIN-WFDC6, SPINT3,
EPPIN, BPI, RPRD1B, LINC00442, ADAM2, PLEKHA2, USP3-AS1, FBXL22, ADAM18, LBP, PCDH20, TGM2, LOC100130964, DOCK11, ZCCHC12, HMGN5, SH3BGRL, BRWD3, LPIN3, EMILIN3, COX7B, ATP7A, PGAM4, MAGT1, PLCG1,
KAT6A, WFDC3, SPATA25, NEURL2, ZSWIM1, DNTTIP1, UBE2C, WFDC10A, WFDC9, WFDC11, TNNC2, ZSWIM3, TEX26, PCIF1, CTSA, PLTP, ACOT8, SNX21, WFDC10B, WFDC13, NGDN, TPTE2, DIAPH3-AS2, DIAPH3-AS1, DIAPH3,
WFDC2, TDRD3, ADAM5, MIR3169, ADAM9, MIR1277, WDR44, LONRF3, IL13RA1, NAP1L3, FAM133A, ATRX, USP3, SNORA71E, SNORA60, SNHG17, SNHG11, SNORA71D, SNORA71A, SNORA71B, SNORA71C, TOP1, CKMT1B, UNC5D, SYS1-DBNDD2,
DBNDD2, TP53TG5, SYS1, SLC35H1, CDH22, MMP9, ZMYM5, PIGT, CD40, STARD13, ELMO2, MKRN7P, OCSTAMP, ZNF334, ZNF663P, ANKRD20A9P, ADAM32, SPINT4, RALGAPB, SLC13A3, TUBGCP5, TP53RK, SLC2A10, MAP2K1, SEPTIN6,
NKRF, FGF16, RPS6KA6, CHD6, MATN4, RBPJL, SDC4, B3GLCT, GNAQ, ZNF335, OSER1-DT, JPH2, OSER1, R3HDML, TOMM34, STK4-DT, PABPC1L, YWHAB, MAGEE1, SLC25A5-AS1, SLC25A5, PGRMC1, MIR766, STEEP1, UBE2A,
TACC1, CYLC1, RIMS4, KCNK15, CCN5, STRC, CDX4, NAP1L6P, NAP1L2, RLIM, SLC12A5, KLHL4, GDAP1L1, CHM, L3MBTL1, SGK2, IFT52, FITM2, GTSF1L, LINC01260, MYBL2, ADA, PKIG, SRSF6, SLPI,
KCNS1, WFDC5, STK4, MIR3646, PBDC1, TTC3P1, MAGEE2, KIAA1210, KLHL13, RNF113A, UPF3B, NDUFA1, SNORA69, RPL39, SOWAHD, POU3F4, HDX, TTPAL, SERINC3, ZHX3, HNF4A, WFDC12, PI3, SEMG2, SEMG1,
PABPC1L2B, PABPC1L2A, MAP2K4P1, XIST, MIR374A, MIR374B, ZCCHC13, MIR545, MIR421, MIR374C, NCOA5, SUZ12P1, SPANXA2-OT1, TEX13A, LRCH1, ZMAT4, SLC6A14, CT83, ATAD5, ZNF703, FRY, CUL4B, ATP1B4, TMEM255A, RHOXF1,
NKAPP1, ZBTB33, LOC643486, LINC03042, SLC16A2, JPX, NEXMIF, PLS3, CRLF3, LSM1, BAG4, AGTR2, PCDH11X, DRP2, TAF7L, TIMM8A, CENPI, MCTS1, C1GALT1C1, CT47B1, GLUD2, CT47A2, CT47A11, CT47A6, CT47A5,
CT47A9, CT47A12, CT47A10, CT47A7, CT47A1, CT47A8, CT47A4, CT47A3, SLC25A43, MIR3616, TOX2, PGPEP1L, RPA4, FTX, GOLGA8DP, BRF2, ADGRA2, ASH2L, STAR, EIF4EBP1, LOC728024, GOT1L1, PLPP5, DDHD2, GPRASP1,
TMSB15A, ARMCX5-GPRASP2, GPRASP2, NXF4, GPRASP3, ARMCX5, HNRNPH2, GLA, PWWP3B, LAMP2, PABPC5, CSTF2, NKAP, APOB, RAB11FIP1, ZNF711, ZDHHC15, TSIX, ABCB7, DACH2, ADRB3, LETM2, SEPTIN14P20, ARMCX1, ARMCX6,
BEX1, TCEAL2, ZMAT1, NXF5, LINC00630, BEX5, RAB40AL, TCEAL6, BTK, TNMD, RPL36A, ARMCX4, RPL36A-HNRNPH2, SYTL4, SRPX2, NOX1, CLDN2, RIPPLY1, RADX, UBE2DNL, GOLGA6L1, POF1B, NSD3, CHIC1, NRK,
SERPINA7, PLPBP, ERLIN2, NXF3, ARMCX3, ARMCX2, TSPAN6, RNF128, AKAP14, APOOL, CPNE3, PSKH2, ATF6, RAB9B, MIR548AN, GAS6-DT, RBIS, PCDH19, RBMXL3, LUZP4, GAS6, TBC1D8B, RUMY4, ANKRD20A12P, PPIAL4G,
SATL1, E2F5, LINC00550, CA13, CA3, CA2, PCCA-AS1, TMTC4, CNGB3, ATXN8OS, PLP1, TCEAL3, TCEAL1, TCEAL4, TMEM31, MORF4L2-AS1, MORF4L2, GLRA4, LOC100131496, SWINGN, BEX4, BEX3, BEX2, TCEAL9, TCEAL7,
PCDH9-AS2, LINC00552, GRK1, TMEM255B, GAS6-AS1, ATP4B, RMDN1, WWP1, XRCC6P5, MIR2681, TFDP1, LRRC37BP1, ATP6V0D2, GGACT, SLC15A1, STK24, MIR4705, LOC286437, ZCCHC18, LINC00494, CHAMP1, CA1

Low copy number (379):
CCDC112, KCNN2, TMED7, TMED7-TICAM2, PGGT1B, FEM1C, ATG12, LVRN, ARL14EPL, AP3S1, TICAM2, TRIM36, TOR4A, CDO1, COMMD10, MRM2, NUDT1, INTS1, TFAMP1, PSMG3, PSMG3-AS1, TMEM184A, MAFK, ELFN1, MICALL2,
MIR4655, SNX8, MIR4796, PRKN, MIR605, UNCX, EBF1, ARHGAP6, CA10, PRKG1, TEX2, ZFAND2A, MIR339, FOXL3-OT1, LOC442497, CYP2W1, TSLP, STARD4, EPB41L4A-AS2, EPB41L4A-AS1, SNORA13, NREP-AS1, PDGFA, FLJ44511, ZNF841,
TUNAR, COX19, FAM20C, DNAAF5, GET4, SUN1, OR4N2, SLC25A46, NREP, PRKAR1B, NTSR1, PRIM2, CACNB4, GPR146, WDR36, TMEM232, CAMK4, DCP2, ULK4, ADAP1, CNTRL, RAB14, FAM167A-AS1, GPER1, TSSK1B,
YTHDC2, LINC00891, LOC100132741, OGT, TAF1, INGX, RPS4X, CITED1, GCNA, CXCR3, ZMYM3, NONO, GJB1, ITGB1BP2, STARD4-AS1, ERCC6L, PIN4, RPS26P11, EPB41L4A, ASCL5, MAD1L1, CYB5R1, ADIPOR1, RABIF, TMEM183A,
KLHL12, PCAT6, MGAT4EP, ZBED6, FMOD, ADORA1, ZC3H11A, OPTC, BTG2-DT, BTG2, CHI3L1, CHIT1, LINC00260, SNORA77, LAX1, PRELP, SNRPE, PTPN7, GPR37L1, ARL8A, KDM5B, SNX12, FOXO4, CXorf65, IL2RG,
ARR3, GDPD2, RAB41, PDZD11, KIF4A, DLG3, AWAT1, SLC7A3, TEX11, FLJ44635, TAOK3, LINC00628, UBE2T, PTPRVP, LGR6, LAS1L, FRMD8P1, SPIN4, NEO1, LINC01278, IGBP1, TMEM9, IGFN1, INAVA, PKP1,
KIF21B, CACNA1S, GPR25, LAD1, LOC148709, MYOG, ATP2B4, MDM4, SOX13, LINC00303, KISS1, ETNK2, REN, GOLT1A, PIK3C2B, PHLDA3, MED12, NLGN3, P2RY4, TMEM81, RBBP5, MIR5191, RPS10P7, TMCC2, ASB12,
MTMR8, AMER1, MIR1468, ZC4H2, ZC3H12B, APC, YIPF6, SLC45A3, NUCKS1, LOC284581, ELK4, SLC60A1, LEMD1-AS1, MIR676, CDK18, LOC284578, RAB29, SLC41A1, NUAK2, TNNT2, TNNI1, SYT9, PPP1R12B, STXBP6, DSTYK,
CNTN2, SHISA4, MIR135B, RNPEP, EFNB1, ELF3, SLC26A9, PM20D1, AWAT2, KLHDC8A, MYBPH, TIMM17A, LRRN2, NALF2, PPFIA4, MIR1231, IPO9, RTL5, LEMD1, ARHGEF9, PJA1, STARD8, RUMY1, OTUD6A, MIR223,
AR, AVPR1B, OCRL, LMOD1, EDA2R, NAV1, REEP5, CHLSN, FCAMR, FCMR, IL24, PIGR, SRGAP2, SLC33A1, PLCH1, YOD1, PFKFB2, DYRK3, C4BPB, C4BPA, CD55, RASSF5, IL10, IKBKE, PCSK5,
C1orf116, SRP19, PPP1R15B, HEPH, IL20, MISO1, RHEX, OR5P2, ZBTB20, NFASC, VSIG4, BBS9, CR2, MAPKAPK2, IL19, NETO1, SYT2, CSRP1, CD34, MCC, TENM3, MIR29C, MIR29B2, LOC148696, PHKA2-AS1,
PHKA2, PDHA1, MAP7D2, MIR23C, RPS6KA3, EIF1AX, SCARNA9L, MSN, LMTK2, ZNF808, LOC729609, CNKSR2, PHEX-AS1, KLHL34, YY2, SMPX, MBTPS2, CBLL2, SUPT20HL2, EIF2S3, SUPT20HL1, ZFX, ZFX-AS1, SAT1, CXorf58,
PLXNA2, CDKL5, RS1, OPHN1, ZXDB, RYR3, BEND2, MIR629, TLE3, DGAT2L6, ZNF701, BCLAF3, SMS, PHEX, KLHL15, ARX, SCARNA23, ZNF534, DDX53, PTCHD1, APOO, PRDX4, CD46, ZXDA, PLEKHA6,
ZNF528, ZNF880, MIR643, SPIN2A, ZNF610, SCML1, SCML2, PPEF1, CTSE, EDA, MAGEB6, ZNF578, NHSL2, ZNF766, ZNF480, TXLNG, RBBP7, UBQLN2, ZRSR2, INE2, CA5B, CR1L, KLRC2, SMAD6, PPP4R3C,
VENTXP1, MAGEB18, FAM167A, FOXR2, MIR4536-1, MAGEH1, USP51, S100G, MIR548AX, SPIN2B, AP1S2, CA5BP1, BMX, RAI2, MIR4768, MOSPD2, GEMIN8, FANCB, LINC01203, CDKAL1, MACROD2-AS1, ZFP14, POLA1, ATXN3L, FAM9C,
GS1-600G8.3, MAGEB10, DCAF8L1, KLF8

Gene set: SNUC1
disease: adenocarcinoma colon primary) (Cell Line Ontology, CLO_0009103)
